Organism: Bos taurus
Source: Gene Ontology annotations
Aspect: cellular component
Further genes annotated only to more specific terms: 418
Evidence codes: IEA electronic annotation; ISS sequence or structural similarity

Genes annotated directly (3):
- CXCR4 (C-X-C motif chemokine receptor 4): located in, IEA; ISS
- ADA (adenosine deaminase): located in, IEA; ISS
- PECAM1 (platelet and endothelial cell adhesion molecule 1): located in, IEA; ISS

Genes annotated directly: located in, IEA (52):
A0ABI0NST6, AJUBA, AMOT, ARHGAP21, ARHGAP24, BAIAP2L2, CADM3, CD2AP, CD99L2, CDC42BPB, CDHR2, CLCA2, CLDND1, COPS3, CTNND2, DLG1, DLG5, DNMBP, DPP4, FAT2, FBP2, FCHSD2, FERMT1, FERMT2, FYB1,
HMCN1, KAZN, KCND2, KDR, KRIT1, LIN7C, LPP, MAPK3, PCDH12, PKN2, PKP4, PRX, PTK7, PTPRJ, PTPRU, RAP1A, RAPGEF2, SCN5A, SNTA1, SNTB1, SNTB2, SORBS3, TBC1D2, TBC1D2B, TEK,
WTIP, XIRP2

Genes annotated directly: located in, ISS; IEA (20):
- ACTN1 (actinin alpha 1)
- ACTN4 (actinin alpha 4)
- ADGRL3 (adhesion G protein-coupled receptor L3)
- AMOTL2 (angiomotin like 2)
- BBLN (bublin coiled coil protein)
- CD53 (CD53 molecule)
- CDH2 (cadherin 2)
- CLIC4 (chloride intracellular channel 4)
- CTNNA1 (catenin alpha 1)
- CTNNB1 (catenin beta 1)
- DNM2 (dynamin 2)
- DSTYK (dual serine/threonine and tyrosine protein kinase)
- GJA1
- ITGB1 (integrin subunit beta 1)
- JUP
- LIN7A (lin-7 homolog A, crumbs cell polarity complex component)
- LIN7B (lin-7 homolog B, crumbs cell polarity complex component)
- MIP (major intrinsic protein of lens fiber)
- RAP1B (RAP1B, member of RAS oncogene family)
- SIGMAR1 (sigma non-opioid intracellular receptor 1)

GO term: anchoring junction
A cell junction that mechanically attaches a cell (and its cytoskeleton) to neighboring cells or to the extracellular matrix.
Identifier: GO:0070161
Synonyms: anchoring cell junction
Parent terms: is a cell junction
Child terms with annotated genes: cell-cell junction (357); cell-substrate junction (135)
